Organism: Drosophila melanogaster
Source: Alliance of Genome Resources curated wild-type expression (part 3 of 5)

Genes expressed here, continued:
- Gr28b: (third instar larval stage, in situ reporter) PMID:30086130
- grim: (embryonic stage 13, RNA in situ) PMID:8698237; (embryonic stage 14, RNA in situ); 11 more
- sNPF: (larval stage, immunohistochemistry) PMID:18803813; (larval stage, RNA in situ) PMID:18803813; 4 more
- nrv2: (embryonic stage 15, RNA in situ); (embryonic stage 13, RNA in situ); 2 more
- RapGAP1 (Rap GTPase activating protein 1): (wandering third instar larval stage, in situ reporter); (third instar larval stage, in situ reporter) PMID:19602393
- hth: (embryonic stage 14, RNA in situ); (embryonic stage 15, RNA in situ); 2 more
- Meltrin: (wandering third instar larval stage, in situ reporter)
- sn: (embryonic stage 16, RNA in situ); (embryonic stage 14, RNA in situ); 2 more
- Ace (Acetylcholine esterase): (embryonic stage 15, RNA in situ); (embryonic stage 13, RNA in situ); 3 more
- Ptip: (wandering third instar larval stage, in situ reporter)
- Rpn2: (embryonic stage 14, RNA in situ); (embryonic stage 16, RNA in situ); 2 more
- spen: (wandering third instar larval stage, in situ reporter)
- TH1: (embryonic stage 15, RNA in situ); (embryonic stage 16, RNA in situ); 2 more
- tow: (embryonic stage 13, RNA in situ); (embryonic stage 15, RNA in situ); 2 more
- CG31145: (wandering third instar larval stage, in situ reporter)
- M1BP: (embryonic stage 16, RNA in situ); (embryonic stage 15, RNA in situ); 2 more
- nerfin-1: (embryonic stage 13, RNA in situ); (third instar larval stage, in situ reporter) PMID:19056518; 5 more
- Snoo: (embryonic stage 16, RNA in situ); (embryonic stage 13, RNA in situ); 2 more
- Scp2 (Sarcoplasmic calcium-binding protein 2): (embryonic stage 14, RNA in situ); (embryonic stage 16, RNA in situ); 2 more
- toc: (embryonic stage 16, RNA in situ); (embryonic stage 15, RNA in situ); 2 more
- Lpin (Lipin): (embryonic stage 14, RNA in situ); (embryonic stage 15, RNA in situ); 2 more
- RabX1: (third instar larval stage, in situ reporter) PMID:22000105
- InR: (embryonic stage, immunohistochemistry) PMID:7628438; (embryonic stage 15, RNA in situ) PMID:17462750; 3 more
- CG31663: (embryonic stage 15, RNA in situ); (embryonic stage 13, RNA in situ); 2 more
- zfh2: (embryonic stage 13, RNA in situ); (embryonic stage 14, RNA in situ); 2 more
- CG14767: (embryonic stage 15, RNA in situ); (embryonic stage 16, RNA in situ); 2 more
- NimC4: (embryonic stage 13, RNA in situ); (embryonic stage 16, RNA in situ); 2 more
- Cdc6: (embryonic stage 14, RNA in situ); (embryonic stage 15, RNA in situ); 2 more
- Jarid2: (embryonic stage 16, RNA in situ); (embryonic stage 15, RNA in situ); 2 more
- lolal: (embryonic stage 13, RNA in situ); (embryonic stage 14, RNA in situ); 2 more
- BtbVII: (embryonic stage 14, RNA in situ); (embryonic stage 16, RNA in situ); 2 more
- Pask: (embryonic stage 16, RNA in situ); (embryonic stage 13, RNA in situ); 2 more
- Acf: (embryonic stage 14, RNA in situ); (embryonic stage 15, RNA in situ); 3 more
- CG9175: (embryonic stage 16, RNA in situ); (embryonic stage 13, RNA in situ); 2 more
- Reph: (embryonic stage 16, RNA in situ); (embryonic stage 15, RNA in situ); 2 more
- pita: (embryonic stage 16, RNA in situ); (embryonic stage 14, RNA in situ); 2 more
- Sas10: (embryonic stage 14, RNA in situ) PMID:17582706
- Eip63F-1: (larval stage, RNA in situ) PMID:7671827
- wdb: (wandering third instar larval stage, in situ reporter)
- Teh2: (embryonic stage 14, RNA in situ); (embryonic stage 16, RNA in situ); 2 more
- CG8478: (embryonic stage 14, RNA in situ); (embryonic stage 16, RNA in situ); 2 more
- NPFR: (late third instar larval stage, RNA in situ) PMID:11897397
- Mcm2: (embryonic stage 15, RNA in situ); (embryonic stage 13, RNA in situ); 2 more
- Rab26: (third instar larval stage, in situ reporter) PMID:22000105
- CG12814: (wandering third instar larval stage, in situ reporter)
- dco: (embryonic stage 13, RNA in situ); (embryonic stage 15, RNA in situ); 2 more
- VGAT: (larval stage, immunohistochemistry) PMID:20435823; (embryonic stage 17, immunohistochemistry) PMID:20435823; 1 more
- fzy: (embryonic stage 14, RNA in situ); (embryonic stage 13, RNA in situ); 2 more
- Mip (Myoinhibiting peptide precursor): (embryonic stage 15, RNA in situ); (embryonic stage 13, RNA in situ); 2 more
- Ir21a: (larval stage, in situ reporter) PMID:27126188
- l(2)05714: (embryonic stage 16, RNA in situ); (embryonic stage 13, RNA in situ); 2 more
- Wdr33: (embryonic stage 14, RNA in situ); (embryonic stage 13, RNA in situ); 2 more
- ringer: (embryonic stage 15, RNA in situ); (embryonic stage 13, RNA in situ); 2 more
- timeout: (embryonic stage 13, RNA in situ); (embryonic stage 15, RNA in situ); 2 more
- Frq2 (Frequenin 2): (embryonic stage 17, RNA in situ) PMID:17970740
- Rbfox1: (embryonic stage 14, immunohistochemistry) PMID:28174239
- CG32237: (embryonic stage 14, RNA in situ); (embryonic stage 15, RNA in situ); 2 more
- prod (proliferation disrupter): (embryonic stage 13, RNA in situ); (embryonic stage 16, RNA in situ); 2 more
- eIF3b: (embryonic stage 14, RNA in situ); (embryonic stage 16, RNA in situ); 2 more
- l(3)neo38: (embryonic stage 13, RNA in situ); (embryonic stage 15, RNA in situ); 2 more
- orb2: (larval stage, immunohistochemistry) PMID:21900268
- Lim3: (embryonic stage 15, RNA in situ); (embryonic stage 14, RNA in situ); 10 more
- CG15765: (embryonic stage 14, RNA in situ); (embryonic stage 16, RNA in situ); 2 more
- Prdm13: (embryonic stage 14, RNA in situ); (embryonic stage 16, RNA in situ); 2 more
- Klp68D: (embryonic stage 14, RNA in situ); (embryonic stage 16, RNA in situ); 2 more
- unpg: (embryonic stage 14, RNA in situ); (embryonic stage 14, in situ reporter) PMID:12702651; 4 more
- Vmat: (third instar larval stage, immunohistochemistry) PMID:15849736; (embryonic stage 17, RNA in situ) PMID:15849736; 1 more
- grh: (embryonic stage 17, immunohistochemistry) PMID:2792757; (embryonic stage 11, immunohistochemistry) PMID:2792757; 9 more
- gcl (germ cell-less): (embryonic stage 16, RNA in situ); (embryonic stage 15, RNA in situ); 2 more
- Evi5: (embryonic stage 15, RNA in situ); (embryonic stage 14, RNA in situ); 2 more
- Ubx: (embryonic stage 16, RNA in situ); (embryonic stage, in situ reporter); 3 more
- HmgZ: (embryonic stage 15, RNA in situ); (embryonic stage 16, RNA in situ); 2 more
- Epp: (embryonic stage 13, RNA in situ); (embryonic stage 15, RNA in situ); 2 more
- Rab5: (third instar larval stage, in situ reporter) PMID:22000105; (embryonic stage 13, RNA in situ); 3 more
- porin: (embryonic stage 14, RNA in situ); (embryonic stage 13, RNA in situ); 2 more
- CG14314: (embryonic stage 15, RNA in situ); (embryonic stage 16, RNA in situ); 2 more
- Dr: (embryonic stage 15, immunohistochemistry) PMID:16929521; (embryonic stage 15, RNA in situ); 3 more
- borr: (embryonic stage 14, RNA in situ); (embryonic stage 15, RNA in situ); 2 more
- TER94: (embryonic stage 14, RNA in situ); (embryonic stage 13, RNA in situ); 2 more
- trh: (embryonic stage 13, RNA in situ); (embryonic stage 15, RNA in situ); 2 more
- Iswi: (embryonic stage 14, RNA in situ); (embryonic stage 13, RNA in situ); 2 more
- CG15097: (embryonic stage 16, RNA in situ); (embryonic stage 13, RNA in situ); 2 more
- spn-B: (embryonic stage 14, RNA in situ); (embryonic stage 15, RNA in situ); 2 more
- stau: (embryonic stage 15, RNA in situ); (embryonic stage 14, RNA in situ) PMID:19863267; 3 more
- CG43347: (embryonic stage 16, RNA in situ); (embryonic stage 13, RNA in situ); 2 more
- aus: (embryonic stage 14, RNA in situ); (embryonic stage 13, RNA in situ); 2 more
- CG45071: (embryonic stage 15, RNA in situ); (embryonic stage 13, RNA in situ); 2 more
- trio: (embryonic stage 14, RNA in situ) PMID:10798396; (third instar larval stage, RNA in situ) PMID:20510858; 1 more
- Oatp30B: (wandering third instar larval stage, in situ reporter)
- CG10147: (embryonic stage 16, RNA in situ); (embryonic stage 13, RNA in situ); 2 more
- Cdc14: (embryonic stage 16, RNA in situ); (embryonic stage 15, RNA in situ); 2 more
- Brd7-9: (embryonic stage 15, RNA in situ); (embryonic stage 13, RNA in situ); 2 more
- Ada2a: (embryonic stage 16, RNA in situ); (embryonic stage 13, RNA in situ); 2 more
- krz: (third instar larval stage, RNA in situ) PMID:10880488
- CG7567: (embryonic stage 15, RNA in situ); (embryonic stage 13, RNA in situ); 2 more
- Act5C (Actin 5C): (embryonic stage 16, RNA in situ) PMID:19519879; (embryonic stage, RNA in situ) PMID:1694472
- blot: (embryonic stage 16, in situ reporter) PMID:10433833; (embryonic stage 16, RNA in situ) PMID:10433833
- CG1233: (embryonic stage 14, RNA in situ); (embryonic stage 16, RNA in situ); 2 more
- shg: (wandering third instar larval stage, in situ reporter)
- ChT: (embryonic stage 13, RNA in situ); (embryonic stage 15, RNA in situ); 2 more
- ct: (wandering third instar larval stage, in situ reporter) PMID:22174086; (embryonic stage 16, RNA in situ); 4 more
- WRNexo (WRN exonuclease): (embryonic stage 16, RNA in situ); (embryonic stage 14, RNA in situ); 2 more
- Gfrl: (embryonic stage 13, RNA in situ) PMID:23284846; (embryonic stage 15, RNA in situ) PMID:23284846
- CG17612: (embryonic stage 13, RNA in situ); (embryonic stage 15, RNA in situ); 2 more
- CG13893: (embryonic stage 15, RNA in situ); (embryonic stage 13, RNA in situ); 2 more
- Scgalpha: (embryonic stage 15, RNA in situ); (embryonic stage 14, RNA in situ); 2 more
- Diap1: (embryonic stage 15, RNA in situ); (wandering third instar larval stage, in situ reporter); 3 more
- Odj: (embryonic stage 16, RNA in situ); (embryonic stage 13, RNA in situ); 2 more
- Camta: (embryonic stage 15, RNA in situ); (embryonic stage 13, RNA in situ); 2 more
- Hsp67Bc: (embryonic stage 15, RNA in situ); (embryonic stage 16, RNA in situ); 2 more
- rau: (embryonic stage 13, RNA in situ); (embryonic stage 15, RNA in situ); 2 more
- CG42699: (embryonic stage 16, RNA in situ); (embryonic stage 13, RNA in situ); 2 more
- ttk (tramtrack): (wandering third instar larval stage, in situ reporter) PMID:9584098
- mmd: (embryonic stage 14, RNA in situ); (embryonic stage 15, RNA in situ); 2 more
- alpha-Spec: (embryonic stage 13, RNA in situ); (embryonic stage 16, RNA in situ); 2 more
- Delta: (embryonic stage, immunohistochemistry) PMID:8330521; (embryonic stage, in situ reporter) PMID:9409832
- CG31122: (embryonic stage 10, RNA in situ) PMID:19863267; (embryonic stage 13, RNA in situ); 8 more
- SREBP: (embryonic stage 13, RNA in situ); (embryonic stage 15, RNA in situ); 2 more
- elm (ethanol sensitive with low memory): (embryonic stage 16, RNA in situ); (embryonic stage 14, RNA in situ); 2 more
- CenG1A: (embryonic stage 16, RNA in situ); (embryonic stage 13, RNA in situ); 2 more
- Nasp (Nuclear autoantigenic sperm protein): (embryonic stage 16, RNA in situ); (embryonic stage 15, RNA in situ); 2 more
- Kaz: (embryonic stage 13, RNA in situ); (embryonic stage 15, RNA in situ); 2 more
- Ost48: (embryonic stage 14, RNA in situ); (embryonic stage 16, RNA in situ); 2 more
- Rab27: (third instar larval stage, in situ reporter) PMID:22000105
- jing: (embryonic stage 15, RNA in situ); (embryonic stage 16, RNA in situ); 2 more
- slp1: (embryonic stage 15, RNA in situ); (embryonic stage 16, RNA in situ); 7 more
- Oct-TyrR: (larval stage, in situ reporter) PMID:21857163
- bun: (third instar larval stage, in situ reporter)
- CG9667: (embryonic stage 16, RNA in situ); (embryonic stage 15, RNA in situ); 2 more
- CG13912 (uncharacterized protein): (embryonic stage 16, RNA in situ); (embryonic stage 13, RNA in situ); 2 more
- CG4612: (embryonic stage 13, RNA in situ); (embryonic stage 14, RNA in situ); 3 more
- CG2225: (embryonic stage 15, RNA in situ); (embryonic stage 14, RNA in situ); 2 more
- wnd: (embryonic stage 16, RNA in situ); (embryonic stage 14, RNA in situ); 2 more
- Pp4-19C: (embryonic stage 13, RNA in situ); (embryonic stage 16, RNA in situ); 2 more
- esg: (wandering third instar larval stage, in situ reporter); (embryonic stage, in situ reporter) PMID:28305845
- Ssb-c31a: (embryonic stage 13, RNA in situ); (embryonic stage 16, RNA in situ); 2 more
- Lgr3: (late third instar larval stage, transcript expression) PMID:26884206; (early third instar larval stage, in situ reporter) PMID:26884206; 5 more
- CG5235: (embryonic stage 13, RNA in situ); (embryonic stage 14, RNA in situ); 2 more
- mspo: (embryonic stage 16, RNA in situ); (embryonic stage 14, RNA in situ); 2 more
- scrib: (embryonic stage 16, immunohistochemistry) PMID:11578873; (embryonic stage 15, immunohistochemistry) PMID:11578873
- oc: (embryonic stage 14, RNA in situ) PMID:12702651; (embryonic stage 16, RNA in situ); 5 more
- Rab39: (third instar larval stage, in situ reporter) PMID:22000105
- Su(P): (embryonic stage 16, RNA in situ); (embryonic stage 15, RNA in situ); 2 more
- sty: (embryonic stage 15, RNA in situ) PMID:9458049; (embryonic stage 14, RNA in situ) PMID:9458049
- CG42507: (embryonic stage 16, RNA in situ); (embryonic stage 13, RNA in situ); 2 more
- Sdc: (embryonic stage 13, RNA in situ); (embryonic stage 14, RNA in situ); 2 more
- dor: (embryonic stage 15, RNA in situ); (embryonic stage 16, RNA in situ); 2 more
- klu: (embryonic stage 15, RNA in situ); (embryonic stage 14, RNA in situ); 3 more
- tup: (embryonic stage 13, RNA in situ) PMID:9115734; (embryonic stage 12, immunohistochemistry) PMID:9115734; 11 more
- eIF3c (eukaryotic translation initiation factor 3 subunit c): (embryonic stage 15, RNA in situ); (embryonic stage 14, RNA in situ); 2 more
- CG3386: (embryonic stage 13, RNA in situ); (embryonic stage 14, RNA in situ); 2 more
- jim: (embryonic stage 15, RNA in situ); (embryonic stage 14, RNA in situ); 2 more
- Sec5: (first instar larval stage, immunohistochemistry) PMID:15728258; (second instar larval stage, immunohistochemistry) PMID:15728258; 5 more
- Tet: (embryonic stage 14, RNA in situ); (embryonic stage 13, RNA in situ); 2 more
- vnd: (embryonic stage 16, RNA in situ); (third instar larval stage, RNA in situ) PMID:21422076; 3 more
- Ube3a: (third instar larval stage, immunohistochemistry) PMID:27232889
- CG3732: (embryonic stage 16, RNA in situ); (embryonic stage 14, RNA in situ); 2 more
- Syn1: (embryonic stage 14, RNA in situ); (embryonic stage 13, RNA in situ); 2 more
- Kr-h1: (embryonic stage 16, RNA in situ); (embryonic stage 13, RNA in situ); 2 more
- CG30467: (embryonic stage 16, RNA in situ); (embryonic stage 15, RNA in situ); 2 more
- metro: (embryonic stage 16, RNA in situ); (embryonic stage 14, RNA in situ); 2 more
- x16: (embryonic stage 13, RNA in situ); (embryonic stage 16, RNA in situ); 2 more
- Rca1 (Regulator of cyclin A1): (embryonic stage 15, RNA in situ); (embryonic stage 14, RNA in situ); 2 more
- ChAT: (embryonic stage 14, RNA in situ); (embryonic stage 13, RNA in situ); 7 more
- thr: (embryonic stage 13, northern) PMID:8305737
- dap: (embryonic stage 13, RNA in situ); (embryonic stage, immunohistochemistry) PMID:8980230; 4 more
- CG42748: (embryonic stage 16, RNA in situ); (embryonic stage 13, RNA in situ); 2 more
- Atg3: (embryonic stage 13, RNA in situ); (embryonic stage 14, RNA in situ); 2 more
- Ctps: (embryonic stage 14, RNA in situ); (embryonic stage 16, RNA in situ); 2 more
- CG14408: (embryonic stage 13, RNA in situ); (embryonic stage 16, RNA in situ); 2 more
- zyd: (embryonic stage 13, RNA in situ); (embryonic stage 15, RNA in situ); 2 more
- CG8321: (embryonic stage 13, RNA in situ); (embryonic stage 16, RNA in situ); 2 more
- Oatp26F: (embryonic stage 16, RNA in situ); (embryonic stage 13, RNA in situ); 2 more
- Cip4: (embryonic stage 16, RNA in situ); (embryonic stage 15, RNA in situ); 2 more
- Traf4: (embryonic stage 13, RNA in situ); (embryonic stage 14, RNA in situ); 2 more
- CG4968: (wandering third instar larval stage, in situ reporter)
- X11Lbeta: (embryonic stage 17, RNA in situ) PMID:23658195; (embryonic stage 16, RNA in situ) PMID:23658195
- rdog: (wandering third instar larval stage, in situ reporter)
- Syn2: (third instar larval stage, immunohistochemistry) PMID:20632467; (first instar larval stage, immunohistochemistry) PMID:20632467
- asf1: (embryonic stage 15, RNA in situ); (embryonic stage 14, RNA in situ); 2 more
- per: (wandering third instar larval stage, in situ reporter) PMID:25438948; (first instar larval stage, in situ reporter) PMID:31641138; 7 more
- dsf: (third instar larval stage, in situ reporter) PMID:11977984
- btd: (embryonic stage 12, RNA in situ) PMID:8892232
- Hrb98DE: (embryonic stage 15, RNA in situ); (embryonic stage 16, RNA in situ); 2 more
- CG5510: (embryonic stage 15, RNA in situ); (embryonic stage 13, RNA in situ); 2 more
- Dp: (third instar larval stage, RNA in situ) PMID:8537434
- Pitslre: (embryonic stage 16, RNA in situ); (embryonic stage 14, RNA in situ); 2 more
- Plc21C: (wandering third instar larval stage, in situ reporter)
- CtsL1: (embryonic stage 15, RNA in situ); (embryonic stage 15, RNA in situ) PMID:7851441; 3 more
- phyl: (embryonic stage 15, RNA in situ); (embryonic stage 14, RNA in situ); 2 more
- Psc: (first instar larval stage, immunohistochemistry) PMID:7687213
- Stt3B: (embryonic stage 15, RNA in situ); (embryonic stage 16, RNA in situ); 2 more
- Wnt10: (embryonic stage 16, RNA in situ) PMID:11335117; (embryonic stage 15, RNA in situ) PMID:11335117
- Lcch3: (embryonic stage 14, RNA in situ); (embryonic stage 15, RNA in situ); 2 more
- Fmr1: (third instar larval stage, immunohistochemistry) PMID:23097047; (third instar larval stage, immunohistochemistry) PMID:12460546; 1 more
- EndoGI: (larval stage, immunohistochemistry) PMID:21055464
- Zif: (embryonic stage 16, RNA in situ); (embryonic stage 15, RNA in situ); 2 more
- msb1l: (embryonic stage 16, RNA in situ); (embryonic stage 15, RNA in situ); 2 more
- CG5641: (embryonic stage 15, RNA in situ); (embryonic stage 16, RNA in situ); 2 more
- IntS4: (embryonic stage 16, RNA in situ); (embryonic stage 14, RNA in situ); 2 more
- Bgb (Big brother): (embryonic stage 14, RNA in situ); (embryonic stage 13, RNA in situ); 2 more
- CYLD: (embryonic stage 14, immunohistochemistry) PMID:17553907
- 7B2: (embryonic stage 16, RNA in situ); (embryonic stage 13, RNA in situ); 2 more
- dati: (embryonic stage 15, RNA in situ); (third instar larval stage, immunohistochemistry) PMID:25291190; 4 more
- Invadolysin (invadolysin): (embryonic stage 15, RNA in situ); (embryonic stage 16, RNA in situ); 2 more
- Phs: (embryonic stage 15, RNA in situ); (embryonic stage 16, RNA in situ); 2 more
- CycA: (embryonic stage 15, RNA in situ); (embryonic stage 14, RNA in situ); 2 more
- Rab32: (embryonic stage 16, RNA in situ); (embryonic stage 14, RNA in situ); 3 more
- Hipk: (embryonic stage 16, RNA in situ) PMID:25040100
- Etl1 (Etl1): (embryonic stage 15, RNA in situ); (embryonic stage 13, RNA in situ); 2 more
- Pdf: (larval stage, in situ reporter) PMID:10725392; (embryonic stage 13, RNA in situ); 3 more
- CG33116 (uncharacterized protein): (embryonic stage 13, RNA in situ); (embryonic stage 16, RNA in situ); 2 more
- sif: (embryonic stage 17, immunohistochemistry) PMID:8999801; (embryonic stage 17, RNA in situ) PMID:8999801
- Poc1: (embryonic stage 16, RNA in situ); (embryonic stage 15, RNA in situ); 2 more
- Mef2: (larval stage, in situ reporter) PMID:20702697
- btn: (embryonic stage 13, RNA in situ); (embryonic stage 14, RNA in situ); 2 more
- CG5355: (embryonic stage 16, RNA in situ); (embryonic stage 15, RNA in situ); 2 more
- Nap1: (wandering third instar larval stage, in situ reporter)
- mtg: (embryonic stage 17, immunohistochemistry) PMID:17901219
- Rtca: (larval stage, in situ reporter) PMID:25961792
- eve: (third instar larval stage L2, in situ reporter) PMID:20445073
- CG7156: (embryonic stage 16, RNA in situ); (embryonic stage 14, RNA in situ); 2 more
- wun: (wandering third instar larval stage, in situ reporter)
- CG4452: (embryonic stage 16, RNA in situ); (embryonic stage 14, RNA in situ); 2 more
- Antp: (embryonic stage 11, immunohistochemistry) PMID:7555708; (embryonic stage 11, RNA in situ) PMID:1976090; 14 more
- iPLA2-VIA: (embryonic stage 14, RNA in situ); (embryonic stage 15, RNA in situ); 2 more
- Orc4: (embryonic stage 15, RNA in situ); (embryonic stage 16, RNA in situ); 2 more
- Nup62: (embryonic stage 14, RNA in situ); (embryonic stage 15, RNA in situ); 2 more
- GluRIA: (embryonic stage 16, RNA in situ) PMID:1359540; (embryonic stage 16, RNA in situ); 4 more
- PICK1: (wandering third instar larval stage, immunohistochemistry) PMID:19757495
- CG11426: (embryonic stage 16, RNA in situ); (embryonic stage 15, RNA in situ); 2 more
- Rrp1: (embryonic stage 14, RNA in situ); (embryonic stage 16, RNA in situ); 2 more
- CG42327: (wandering third instar larval stage, in situ reporter)
- twz: (embryonic stage 13, RNA in situ); (embryonic stage 14, RNA in situ); 2 more
- CG7272: (embryonic stage 14, RNA in situ); (embryonic stage 15, RNA in situ); 2 more
- RabX4: (third instar larval stage, in situ reporter) PMID:22000105
- Orct: (embryonic stage 13, RNA in situ); (embryonic stage 14, RNA in situ); 2 more
- Ran: (embryonic stage 14, RNA in situ); (embryonic stage 13, RNA in situ); 2 more
- Gdh: (embryonic stage 12, immunohistochemistry) PMID:10992165; (embryonic stage 12, RNA in situ) PMID:10992165
- amd: (larval stage, RNA in situ) PMID:7729591
- CG11164: (embryonic stage 15, RNA in situ); (embryonic stage 13, RNA in situ); 2 more
- CG5359 (uncharacterized protein): (embryonic stage 14, RNA in situ); (embryonic stage 15, RNA in situ); 2 more
- primo-2: (embryonic stage, northern) PMID:10675607
- alpha-Man-Ib: (embryonic stage 14, RNA in situ); (embryonic stage 15, RNA in situ); 2 more
- corto: (embryonic stage 13, RNA in situ); (embryonic stage 16, RNA in situ); 3 more
- eg: (embryonic stage 13, RNA in situ); (embryonic stage 16, immunohistochemistry) PMID:14973268; 4 more
- Smox: (embryonic stage 14, RNA in situ); (embryonic stage 16, RNA in situ); 2 more
- Rab10: (third instar larval stage, in situ reporter) PMID:22000105
- CG5080: (embryonic stage 15, RNA in situ); (embryonic stage 14, RNA in situ); 2 more
- tsh (teashirt): (embryonic stage 16, RNA in situ); (embryonic stage 15, in situ reporter) PMID:2558049; 7 more
- CG1572: (embryonic stage 15, RNA in situ); (embryonic stage 14, RNA in situ); 2 more
- DIP-beta: (third instar larval stage, in situ reporter) PMID:26687361; (embryonic stage 16, RNA in situ); 3 more
- PolE4: (embryonic stage 13, RNA in situ); (embryonic stage 15, RNA in situ); 2 more
- Mtl: (embryonic stage 13, RNA in situ); (embryonic stage 16, RNA in situ); 2 more
- Gyc89Db: (embryonic stage 15, RNA in situ) PMID:15159437; (third instar larval stage, RNA in situ) PMID:15159437; 4 more
- p47: (embryonic stage 14, RNA in situ); (embryonic stage 15, RNA in situ); 2 more
- Map60 (Microtubule-associated protein 60): (embryonic stage 16, RNA in situ); (embryonic stage 15, RNA in situ); 3 more
- Orc5: (embryonic stage 14, RNA in situ); (embryonic stage 13, RNA in situ); 2 more
- l(2)37Cb: (embryonic stage 13, RNA in situ); (embryonic stage 14, RNA in situ); 2 more
- Pu: (third instar larval stage, in situ reporter) PMID:19387565
- Fkbp12: (embryonic stage 17, immunohistochemistry) PMID:30637096
- eIF2γ: (embryonic stage 13, RNA in situ); (embryonic stage 15, RNA in situ); 2 more
- Dph2: (embryonic stage 13, RNA in situ); (embryonic stage 14, RNA in situ); 2 more
- Nmda1: (embryonic stage 14, RNA in situ); (embryonic stage 13, RNA in situ); 2 more
- Ret: (embryonic stage 15, RNA in situ) PMID:11158593; (embryonic stage 15, RNA in situ) PMID:8199050; 12 more
- Ipo9: (embryonic stage 13, RNA in situ); (embryonic stage 15, RNA in situ); 2 more
- ebi: (embryonic stage 14, RNA in situ); (embryonic stage 15, RNA in situ); 2 more
- lncRNA:CR43626: (wandering third instar larval stage, in situ reporter)
- Ogdh: (wandering third instar larval stage, in situ reporter) PMID:32383294
- rl: (embryonic stage 16, RNA in situ); (embryonic stage 15, RNA in situ); 2 more
- CG3792: (embryonic stage 16, RNA in situ); (embryonic stage 15, RNA in situ); 2 more
- Tsp97E: (embryonic stage 15, RNA in situ); (embryonic stage 14, RNA in situ); 2 more
- apt: (embryonic stage 16, in situ reporter) PMID:10072779; (embryonic stage 13, RNA in situ); 13 more
- Slob: (third instar larval stage, in situ reporter) PMID:24133277
- dpr18: (embryonic stage 15, RNA in situ); (embryonic stage 13, RNA in situ); 2 more
- Aven: (embryonic stage 13, RNA in situ) PMID:21368576
- dock: (embryonic stage 15, RNA in situ); (embryonic stage 14, RNA in situ) PMID:8663600; 3 more
- Rpn8: (embryonic stage 15, RNA in situ); (embryonic stage 13, RNA in situ); 2 more
- CG11317: (embryonic stage 15, RNA in situ); (embryonic stage 14, RNA in situ); 2 more
- danr: (embryonic stage 13, RNA in situ) PMID:15162514; (embryonic stage 13, RNA in situ); 7 more
- Mad: (third instar larval stage, immunohistochemistry) PMID:20392948
- smog (smog): (embryonic stage 16, RNA in situ); (embryonic stage 13, RNA in situ); 2 more
- sktl: (embryonic stage 14, RNA in situ); (embryonic stage 16, RNA in situ); 2 more
- dpn: (embryonic stage 13, RNA in situ); (embryonic stage 16, RNA in situ); 2 more
- Rho1: (embryonic stage 13, RNA in situ); (embryonic stage 15, RNA in situ); 3 more
- CG43693: (embryonic stage 13, RNA in situ); (embryonic stage 14, RNA in situ); 2 more
- Arf6: (embryonic stage 13, RNA in situ); (embryonic stage 15, RNA in situ); 2 more
- CG14626: (embryonic stage 13, RNA in situ); (embryonic stage 14, RNA in situ); 2 more
- Pcl: (embryonic stage 14, RNA in situ); (embryonic stage 13, RNA in situ); 2 more
- Ae2: (wandering third instar larval stage, in situ reporter)
- Synd: (third instar larval stage, immunohistochemistry) PMID:19059483
- Dek: (embryonic stage 15, RNA in situ); (embryonic stage 16, RNA in situ); 2 more
- CG31875: (embryonic stage 14, RNA in situ); (embryonic stage 13, RNA in situ); 2 more
- CG3726: (embryonic stage 14, RNA in situ); (embryonic stage 13, RNA in situ); 2 more
- Zn72D: (embryonic stage 14, RNA in situ); (embryonic stage 16, RNA in situ); 2 more
- CG12942: (embryonic stage 16, RNA in situ); (embryonic stage 14, RNA in situ); 2 more
- AspRS-m: (embryonic stage 13, RNA in situ); (embryonic stage 14, RNA in situ); 2 more
- Lrch: (embryonic stage 14, RNA in situ); (embryonic stage 13, RNA in situ); 2 more
- Lmx1a: (embryonic stage 13, RNA in situ); (embryonic stage 15, RNA in situ); 2 more
- da: (adult stage, in situ reporter) PMID:18809674; (embryonic stage, western) PMID:8217842
- Rala: (third instar larval stage, RNA in situ) PMID:10427090
- CG11247: (embryonic stage 13, RNA in situ); (embryonic stage 15, RNA in situ); 2 more
- CG10151: (embryonic stage 14, RNA in situ); (embryonic stage 16, RNA in situ); 2 more
- hrg: (embryonic stage 14, RNA in situ); (embryonic stage 16, RNA in situ); 2 more
- spas: (embryonic stage 17, RNA in situ) PMID:12908108; (embryonic stage 16, RNA in situ) PMID:12908108
- Bx: (adult stage, in situ reporter) PMID:15550987; (embryonic stage 13, RNA in situ); 3 more
- l(3)B3-3-21: (embryonic stage 13, in situ reporter) PMID:28305845; (embryonic stage 16, in situ reporter) PMID:28305845; 6 more
- HLH4C: (embryonic stage 15, RNA in situ); (embryonic stage 14, RNA in situ); 2 more
- Gug (Grunge): (embryonic stage 15, RNA in situ); (embryonic stage 13, RNA in situ); 2 more
- RhoGAP68F: (embryonic stage 17, RNA in situ) PMID:22110359; (embryonic stage 13, RNA in situ) PMID:22110359; 3 more
- hkb: (embryonic stage 16, RNA in situ); (embryonic stage 13, RNA in situ); 2 more
- CG14042: (embryonic stage 16, RNA in situ); (embryonic stage 13, RNA in situ); 2 more
- Gli: (embryonic stage 15, RNA in situ); (embryonic stage 14, RNA in situ); 2 more
- Grasp65: (wandering third instar larval stage, in situ reporter)
- CG4282: (embryonic stage 15, RNA in situ); (embryonic stage 13, RNA in situ); 2 more
- Ptp52F: (embryonic stage 16, immunohistochemistry) PMID:11684671; (embryonic stage 17, immunohistochemistry) PMID:11684671; 3 more
- CG11883: (embryonic stage 14, RNA in situ); (embryonic stage 15, RNA in situ); 2 more
- l(3)05822: (embryonic stage 16, RNA in situ); (embryonic stage 15, RNA in situ); 2 more
- gbb: (larval stage, western) PMID:25453556
- asp: (embryonic stage 13, RNA in situ); (embryonic stage 16, RNA in situ); 2 more
- zfh1: (embryonic stage 14, RNA in situ); (embryonic stage 13, RNA in situ); 2 more
- PNUTS: (embryonic stage 17, RNA in situ) PMID:24204300
- lncRNA:Hsromega: (third instar larval stage, in situ reporter) PMID:8641048; (third instar larval stage, RNA in situ) PMID:8641048; 1 more
- CG9795: (embryonic stage 13, RNA in situ); (embryonic stage 14, RNA in situ); 2 more
- Oli: (embryonic stage 12, immunohistochemistry) PMID:22796650; (embryonic stage 13, RNA in situ); 7 more
- Rab3: (embryonic stage 15, RNA in situ); (third instar larval stage, in situ reporter) PMID:22000105; 3 more
- uno (univalents only): (embryonic stage 14, RNA in situ); (embryonic stage 16, RNA in situ); 2 more
- Sap-r: (embryonic stage 16, RNA in situ); (embryonic stage 14, RNA in situ); 2 more
- Ptp69D: (embryonic stage 13, RNA in situ); (embryonic stage 15, RNA in situ); 2 more
- pnt: (embryonic stage 13, RNA in situ); (embryonic stage 14, RNA in situ); 3 more

Structure: larval ventral nerve cord
Region of the larval central nervous system posterior to the gnathal neuromeres (Clark et al., 2018; Eschbach and Zlatic, 2020; Miroschnikow et al., 2020). It consists of three thoracic neuromeres, eight abdominal neuromeres and a terminal plexus (Clark et al., 2018).
Identifier: FBbt:00001102
Synonyms: larval ventral ganglion; vnc
Parent terms: is a ventral nerve cord; is a ganglion; is a ventral ectoderm derivative; part of larval central nervous system
Child terms with annotated genes: larval ventral nerve cord commissure (20); larval channel glial cell (25); larval A-subperineurial glial cell (14); medial dorsal subperineurial glial cell (12); dorsal lateral subperineurial glial cell (12); ventral lateral subperineurial glial cell (13); lateral ventral subperineurial glial cell (11); medial ventral subperineurial glial cell (11); medial lateral subperineurial glial cell (2); larval fpCC neuron (1); RP neuron (51); EG neuron (1); larval segmental nerve root (9); larval intersegmental nerve root (27); ventral nerve cord synaptic neuropil subdomain (4); larval VNC neuropil glial cell (96); larval abdominal neuromere (23); larval thoracic neuromere (12); period-positive median segmental interneuron (1); cell body rind of larval ventral nerve cord (23); embryonic/larval midline of ventral nerve cord (2)
